Compound: GW780056X
Species: Homo sapiens
Database: DSigDB
Evidence: kinase inhibitor profiling, GSK panel

Targets (3):
- KIT (KIT proto-oncogene, receptor tyrosine kinase): 6.89% of control activity at 1uM
- CLK2 (CDC like kinase 2): 8.28% of control activity at 1uM
- DYRK1A (dual specificity tyrosine phosphorylation regulated kinase 1A): 12.02% of control activity at 1uM
